GO term: long-chain fatty acyl-CoA dehydrogenase activity
Species: Homo sapiens
Database: Gene Ontology annotations
Description: Catalysis of the reaction: a long-chain 2,3-saturated fatty acyl-CoA + H+ + oxidized [electron-transfer flavoprotein] = a long-chain (2E)-enoyl-CoA + reduced [electron-transfer flavoprotein]. A long-chain fatty acid has an aliphatic tail containing 13 to 22 carbons.
Identifier: GO:0004466
Synonyms: long-chain-acyl-CoA dehydrogenase activity
Parent terms: is a acyl-CoA dehydrogenase activity
Aspect: molecular function
Evidence codes: IBA biological aspect of ancestor; IDA direct assay; IEA electronic annotation; ISS sequence or structural similarity; TAS traceable author statement

Genes annotated directly (5):
- ACAD11 (acyl-CoA dehydrogenase family member 11): enables, IDA PMID:21237683; IEA
- ACAD9 (acyl-CoA dehydrogenase family member 9): enables, IDA (has input docosahexaenoic acid) PMID:16020546; IEA
- ACADL (acyl-CoA dehydrogenase long chain): enables, IDA PMID:1945557; IEA; ISS; IBA
- ACADM (acyl-CoA dehydrogenase medium chain): enables, IEA
- ACADVL (acyl-CoA dehydrogenase very long chain): enables, IDA (has input palmitoyl-CoA) PMID:7668252; TAS PMID:8466512; IEA
